Organism: Homo sapiens
Source: ChEA3 tissue library, circulatory
Content: genes co-expressed with the factor in samples of this tissue

Co-expressed genes (300):
SPATA2L, RAC3, PEX16, ENDOG, RASSF7, CEP131, COMTD1, C1orf159, TSEN54, NUBP2, ZBTB48, MIIP, ENKD1, F12, ATG4B, CXXC1, GPKOW, TPGS1, SYNGR2, LKAAEAR1, TMUB1, WRAP73, SLC16A5, MACROD1, DGCR6L,
ACD, PPP1R16A, NOSIP, DUS1L, CTU1, SLC66A2, GLTPD2, MRPL38, CTU2, BRAT1, RNF166, ZGPAT, SAC3D1, HMG20B, ADCK5, RHOF, TMEM160, RPUSD1, MRGBP, MRPS34, ZNF787, MAPK11, FO538757.1, LRRC45, TMEM102,
CORO7, PARD6A, WASH7P, GFER, ELFN2, YDJC, RBM38, RPS6KA1, UCKL1, RGS19, WASH3P, BBLN, MCAT, SPR, RILP, TCF25, GAS2L1, CCDC22, NRG2, ADAT3, PRPF6, ADRM1, TRABD, SLC25A39, SIRT7,
NDUFB11, CCDC106, CYC1, FAM229A, PAXX, FRMD8, DNAAF3, RHOV, PAFAH1B3, TAF6L, SLC25A10, CNIH2, GPATCH3, SDHAF1, IDH3B, E4F1, DHRS13, SELENOO, FPGS, RCE1, UQCRC1, NTHL1, PUSL1, ACADS, PSCA,
PQBP1, STK11IP, PPM1J, TRIM7, ATP6V0E2, CAPN10, CSNK1G2, ACTR5, SLC2A8, SSNA1, ARF5, FAHD2CP, TRAF2, NELFB, NAPRT, AURKAIP1, DEF8, MRPL28, FBXL6, MRPL41, MZT2A, HOXB9, TLE6, KIF12, MUTYH,
KLHL17, EMC9, STARD10, PPFIA3, ARMC7, TIMM17B, SCAND1, NDUFS8, FAM174C, B4GALNT4, MTFP1, SLC66A1, ZNF837, GPX4, LRRC14, MBLAC1, KPTN, LRFN1, ZNF593, SNORC, ZACN, C8orf82, TARBP2, STRA13, SIVA1,
RNF126, FSD1, SH2B2, TAFAZZIN, PAQR4, TRAF4, FAHD2B, UBAC1, MAD2L2, SMPD2, CHMP1A, ELMO3, GALE, CDPF1, PDF, COMMD5, PRICKLE3, TOP1MT, STK32C, ISYNA1, AC004556.1, ATP5F1D, LAGE3, KIFC2, PTGES2,
ADCK2, XRCC3, WDR18, HYAL3, RBM42, LIME1, SPATA33, IQCC, EBI3, TMEM54, SH3GLB2, PPCDC, DBNDD1, ALYREF, PPP1R35, MTG1, TEDC2, ADISSP, POLRMT, FCSK, CDC34, WRAP53, ECE2, PUF60, ATAD3B,
CITED4, DCXR, LRRC46, RPUSD3, ASPSCR1, GPS1, NDUFS3, ANKRD54, TEDC1, APRT, KATNB1, GPRIN1, RRP1, YJU2, ZNF775, BRMS1, DNLZ, PRR7, ALKBH4, PAQR6, NCAPH2, CDK5, NT5C3B, GBX2, CNTROB,
THAP4, MCRIP2, TNK1, ECI1, VARS2, DMAP1, CD70, FAM131C, H1-10, IRF3, OVCA2, ZNF707, LPAR2, SURF2, CNFN, INTS11, LRFN4, RAPGEF3, ELFN1, ZDHHC12, NAGPA, POLD1, C1QTNF12, DDX28, NMRAL1,
LRWD1, C19orf48P, EFNA3, SLX1A, SAMD10, MAF1, PXMP2, ZNF408, ARHGAP33, SPOUT1, THAP7, ANKRD23, CIB2, NUDT8, BOP1, NABP2, TSEN34, BRD9, ANTKMT, PEX10, WDR54, KLHDC4, CCDC17, DRC4, PRPF31,
PKP3, THAP3, ZNF446, NHERF1, TRIP10, CDT1, DNASE1L2, HRAS, EIF6, C16orf95, IL27RA, RBFA, DNTTIP1, TMEM52, RABL6, FAM110A, PAOX, RP11-80H5.5, NME3, FDXR, TMEM86B, DECR2, RALY, TEN1, C19orf33

Transcription factor: HES4 (hes family bHLH transcription factor 4)
